DMRTA2 (DMRT like family A2)
Homo sapiens, ChEA3 tissue library, prostate

Content: genes co-expressed with the factor in samples of this tissue

Co-expressed genes (300):
RPSAP65, RPS4XP4, ACTN4P2, RP11-96L14.8, C1orf94, AC004019.10, NBPF13P, TMIGD2, RP4-592A1.4, ACTG1P4, AKR1D1, FGF9, HAVCR1, RP11-526D8.7, RP4-682C21.2, CYP4Z2P, SLC35G5, RP1-27O5.3, NPC1L1, GBP7, ADAM3A, PPIAL4A, TBR1, RP4-706A16.3, CTD-2349B8.1,
MTCO1P12, CHCHD2P6, HAO2, RP11-329A14.2, HSPE1P8, HFM1, C1QB, CH17-60O17.11, IGHVII-44-2D, AK4P1, PHB1P12, INSL5, SLC19A4P, ANKUB1, PLA2G2F, TEX46, CFL1P6, AC008759.1, CLCNKB, LDLRAD1, C1QA, MST1P2, SULT1E1, FAM169BP, LRRIQ3,
ASIC4, FAM151B, EPHA8, AC090154.1, CTD-2206N4.4, RP11-241F15.10, C1QC, GP6, CCT8P1, CFAP299, PNLIPRP1, COLEC11, SPOCD1, LDLRAD2, CYP4Z1, MST1L, ZNF630, KLHDC7A, IFI6, FAM131C, CASS4, HCRTR1, PLA2G2D, CENPS-CORT, PLA2G2C,
RPS8, C16orf95, AK5, EMBP1, KB-1980E6.2, HTR1D, RAD9B, ERICH3, NUDT17, DIO1, IL23R, DMC1, CCDC170, BEST4, HPCAL4, IAPP, RUMY4, FOXD2, CCL16, MPIG6B, PODNL1, C1orf122, GIN1, MICOS10, GPX7,
VTCN1, CFAP276, ST6GALNAC5, ANKRD34A, LPO, PTGES3P1, SNX18P12, PFN1P4, ANKRD35, BTBD8, HDIP1, GBP6, CLCNKA, TEKT2, GBP1, UBXN10, TNFRSF18, RPL11, KANK4, GOLGA2P11, ZNF691, GFAP, IL22RA1, MTND1P23, FAM43B,
CFAP144, KDF1, MATN1, FTH1P1, LILRB5, PPCS, DNAJB13, IFT25, GRIK3, RP11-231P20.2, AGBL1, PRORSD1P, TMEM229B, LAMTOR5, RNF223, CD164L2, SLC2A7, PCDHA9, UBE2FP3, KIF21B, SLC6A17, CFAP107, SPATA21, PSMB2, PTP4A2,
IL12RB2, TNNI3K, BIN2, RP11-515E23.1, GPHRA, GPR61, CZIB, KIF17, SERTAD4BP, TRABD2B, GJA9, NDUFS5, ZNF684, RP11-58A11.2, RP5-1056L3.3, PDZK1, NECAP2, RAB42, ANO7L1, TNFRSF4, RPS15AP10, UBL4B, P4HA3, FOXO6, TAF13,
AP003068.18, GPHRB, IFI44, PPM1J, TTLL10, ADGRB2, FAAHP1, FCN3, CALML6, MOGAT3, ART3, SPAG17, DIRAS3, ZMYND12, OR7A5, MMEL1, HAMP, AK2, PEX11B, AKR7A3, DRAM2, AKR1A1, AKR7A2, YIPF1, DDX11L9,
TEX38, HPCA, DMBX1, ATP6V0B, DYNLT4, CFAP57, RP11-570L14.1, ANGPTL3, CCDC24, SLC24A2, FAM167B, HMGN2, CYTH4, AKR7L, SLC1A7, FUCA1, TMIGD3, XKR5, TBX15, PPIH, RP4-635E18.9, GPR3, PLPPR4, NKAIN1, GEMIN8,
RP5-1052I5.2, LEPROT, MMP23B, PEF1, HES5, RP11-486B10.4, BHMT2, PGBD5, JRKL, TXNDC12, ZYG11A, ANKRD13C-DT, GFI1, VCAM1, SMIM12, TMEM200B, SLC44A3, BEND5, SYDE2, CPLANE2, MUTYH, BCL2L15, ZNF683, CIROZ, LSM10,
RHCE, CTRC, MAGOH, PSMA5, TAFA3, TRIP4, AUNIP, RHBG, OSCP1, FAM86B3P, KCNA3, REEP2, FHAD1, DISP3, CAMTA1, RP11-490K7.4, ABCA4, PLA2G5, PITHD1, C4orf33, RHBDL2, ADPRS, KCNQ4, ANKRD65, EXTL1,
ATXN7L2, VAV3, RXYLT1, TMEM35B, KCNA2, CD160, TRAPPC3, TOE1, TP73, RP5-864K19.6, LRRC42, NCMAP, DENND2D, GJA5, SLC67A2, TFAP2E, SVBP, ST8SIA5, PLAC8, CDKN2C, DIPK1A, DNALI1, CCDC17, EIF2B3, SRSF10
